Porokeratosis of Mibelli ORPHA:735
Homo sapiens, Enrichr library Orphanet Augmented 2021

Set type: genes associated with a disease
Resource: http://www.orphadata.org/

Genes (102):
- NTMT1 (N-terminal Xaa-Pro-Lys N-methyltransferase 1)
- SLC25A10 (solute carrier family 25 member 10)
- SLC25A11 (solute carrier family 25 member 11)
- POLR2E (RNA polymerase II, I and III subunit E)
- DCTPP1 (dCTP pyrophosphatase 1)
- GPAA1 (glycosylphosphatidylinositol anchor attachment 1)
- YIF1A (Yip1 interacting factor homolog A, membrane trafficking protein)
- ERAL1 (Era like 12S mitochondrial rRNA chaperone 1)
- BCAT2 (branched chain amino acid transaminase 2)
- FAM174C (family with sequence similarity 174 member C)
- PSMC3 (proteasome 26S subunit, ATPase 3)
- ROMO1 (reactive oxygen species modulator 1)
- PCYT2 (phosphate cytidylyltransferase 2, ethanolamine)
- CUTA (cutA divalent cation tolerance homolog)
- ENDOG (endonuclease G)
- HSD17B10 (hydroxysteroid 17-beta dehydrogenase 10)
- HRAS (HRas proto-oncogene, GTPase)
- FBXW9 (F-box and WD repeat domain containing 9)
- FDX2 (ferredoxin 2)
- ECSIT (ECSIT signaling integrator)
- POP7 (POP7 ribonuclease P/MRP subunit)
- TMEM161A (transmembrane protein 161A)
- NDUFV1 (NADH:ubiquinone oxidoreductase core subunit V1)
- MRPS34 (mitochondrial ribosomal protein S34)
- PHPT1 (phosphohistidine phosphatase 1)
- MRPL2 (mitochondrial ribosomal protein L2)
- UQCRC1 (ubiquinol-cytochrome c reductase core protein 1)
- MDH2 (malate dehydrogenase 2)
- SCAMP3 (secretory carrier membrane protein 3)
- ECHS1 (enoyl-CoA hydratase, short chain 1)
- MRPL4 (mitochondrial ribosomal protein L4)
- LAGE3 (L antigen family member 3)
- DPM3 (dolichyl-phosphate mannosyltransferase subunit 3, regulatory)
- MRPS2 (mitochondrial ribosomal protein S2)
- PSMC5 (proteasome 26S subunit, ATPase 5)
- NDUFA8 (NADH:ubiquinone oxidoreductase subunit A8)
- NDUFA13 (NADH:ubiquinone oxidoreductase subunit A13)
- BANF1 (barrier to autointegration nuclear assembly factor 1)
- POLDIP2 (DNA polymerase delta interacting protein 2)
- MRPL28 (mitochondrial ribosomal protein L28)
- PSMD8 (proteasome 26S subunit, non-ATPase 8)
- WDR18 (WD repeat domain 18)
- SAC3D1 (SAC3 domain containing 1)
- MRPL24 (mitochondrial ribosomal protein L24)
- DNPH1 (2'-deoxynucleoside 5'-phosphate N-hydrolase 1)
- PMVK (phosphomevalonate kinase)
- CCDC124 (coiled-coil domain containing 124)
- CHID1 (chitinase domain containing 1)
- HINT2 (histidine triad nucleotide binding protein 2)
- FARSA (phenylalanyl-tRNA synthetase subunit alpha)
- APEH (acylaminoacyl-peptide hydrolase)
- DGCR6L (DiGeorge syndrome critical region gene 6 like)
- RPL8 (ribosomal protein L8)
- NTHL1 (nth like DNA glycosylase 1)
- MRPL14 (mitochondrial ribosomal protein L14)
- SLX9 (SLX9 ribosome biogenesis factor)
- POLD2 (DNA polymerase delta 2, accessory subunit)
- MCAT (malonyl-CoA-acyl carrier protein transacylase)
- RITA1 (RBPJ interacting and tubulin associated 1)
- MVK (mevalonate kinase)
- NSDHL (NAD(P) dependent 3-beta-hydroxysteroid dehydrogenase NSDHL)
- COX8A (cytochrome c oxidase subunit 8A)
- GFER (growth factor, augmenter of liver regeneration)
- MVD (mevalonate diphosphate decarboxylase)
- URM1 (ubiquitin related modifier 1)
- NDUFB7 (NADH:ubiquinone oxidoreductase subunit B7)
- PEMT (phosphatidylethanolamine N-methyltransferase)
- SLC25A1 (solute carrier family 25 member 1)
- SSNA1 (SS nuclear autoantigen 1)
- NUDT8 (nudix hydrolase 8)
- AAMP (angio associated migratory cell protein)
- TXN2 (thioredoxin 2)
- PRADC1 (protease associated domain containing 1)
- TMED9 (transmembrane p24 trafficking protein 9)
- MRPS26 (mitochondrial ribosomal protein S26)
- HACL2 (2-hydroxyacyl-CoA lyase 2)
- ZNF593 (zinc finger protein 593)
- CYC1 (cytochrome c1)
- TMEM147 (transmembrane protein 147)
- ISOC2 (isochorismatase domain containing 2)
- AURKAIP1 (aurora kinase A interacting protein 1)
- STRA13
- POLR2L (RNA polymerase II, I and III subunit L)
- NHP2 (NHP2 ribonucleoprotein)
- TIMM13 (translocase of inner mitochondrial membrane 13)
- MLST8 (MTOR associated protein MLST8)
- EBP (EBP cholestenol delta-isomerase)
- CCDC51 (coiled-coil domain containing 51)
- NDUFB11 (NADH:ubiquinone oxidoreductase subunit B11)
- TUFM (Tu translation elongation factor, mitochondrial)
- MRPL12 (mitochondrial ribosomal protein L12)
- TMEM141 (transmembrane protein 141)
- SLC33A2 (solute carrier family 33 member 2)
- MRPL38 (mitochondrial ribosomal protein L38)
- HSPBP1 (HSPA (Hsp70) binding protein 1)
- DHCR7 (7-dehydrocholesterol reductase)
- NAXE (NAD(P)HX epimerase)
- TMEM205 (transmembrane protein 205)
- PUF60 (poly(U) binding splicing factor 60)
- DCXR (dicarbonyl and L-xylulose reductase)
- FDPS (farnesyl diphosphate synthase)
- ADRM1 (ADRM1 26S proteasome ubiquitin receptor)
